anterior/posterior pattern specification
Homo sapiens, Harmonizome dataset GO Biological Process Annotations 2025

The regionalization process in which specific areas of cell differentiation are determined along the anterior-posterior axis. The anterior-posterior axis is defined by a line that runs from the head or mouth of an organism to the tail or opposite end of the organism. (Gene Ontology, GO_0009952)

Link: http://amigo.geneontology.org/amigo/term/GO:0009952
Set type: biological process
Association: gene-biological process associations from curated gene annotations
Measurement: association by literature curation

Genes (66):
- DDIT3 (DNA damage inducible transcript 3)
- HES6 (hes family bHLH transcription factor 6)
- GATA4 (GATA binding protein 4)
- TBX1 (T-box transcription factor 1)
- WLS (Wnt ligand secretion mediator)
- CDX4 (caudal type homeobox 4)
- HEY2 (hes related family bHLH transcription factor with YRPW motif 2)
- HOXC6 (homeobox C6)
- HOXD9 (homeobox D9)
- HOXA5 (homeobox A5)
- LOC102724023 (glutamine amidotransferase class 1 domain containing 3B)
- CER1 (cerberus 1, DAN family BMP antagonist)
- NOG (noggin)
- HOXB7 (homeobox B7)
- HEYL (hes related family bHLH transcription factor with YRPW motif like)
- LEFTY2 (left-right determination factor 2)
- SIX2 (SIX homeobox 2)
- HOXD3 (homeobox D3)
- HEY1 (hes related family bHLH transcription factor with YRPW motif 1)
- HOXA9 (homeobox A9)
- CELSR2 (cadherin EGF LAG seven-pass G-type receptor 2)
- HOXB9 (homeobox B9)
- HHEX (hematopoietically expressed homeobox)
- HOXC4 (homeobox C4)
- CYP26C1 (cytochrome P450 family 26 subfamily C member 1)
- TIFAB (TIFA inhibitor)
- HOXB4 (homeobox B4)
- HOXA7 (homeobox A7)
- CRIPTO3 (cripto, EGF-CFC family member 3)
- HOXA6 (homeobox A6)
- PCSK5 (proprotein convertase subtilisin/kexin type 5)
- LHX1 (LIM homeobox 1)
- SMAD2 (SMAD family member 2)
- DCANP1 (dendritic cell associated nuclear protein 1)
- WNT8A (Wnt family member 8A)
- HES5 (hes family bHLH transcription factor 5)
- HES4 (hes family bHLH transcription factor 4)
- HOXA4 (homeobox A4)
- HOXA3 (homeobox A3)
- SKI (SKI proto-oncogene)
- CDX2 (caudal type homeobox 2)
- ATP6AP2 (ATPase H+ transporting accessory protein 2)
- HOXB3 (homeobox B3)
- BMP2 (bone morphogenetic protein 2)
- TBX18 (T-box transcription factor 18)
- BMPR2 (bone morphogenetic protein receptor type 2)
- HES2 (hes family bHLH transcription factor 2)
- ACVR2B (activin A receptor type 2B)
- HELT (helt bHLH transcription factor)
- HOXD4 (homeobox D4)
- HES7 (hes family bHLH transcription factor 7)
- HOXB6 (homeobox B6)
- HES3 (hes family bHLH transcription factor 3)
- NEUROG1 (neurogenin 1)
- BHLHE41 (basic helix-loop-helix family member e41)
- HOXB5 (homeobox B5)
- TGFBR1 (transforming growth factor beta receptor 1)
- WT1 (WT1 transcription factor)
- BASP1 (brain abundant membrane attached signal protein 1)
- LEFTY1 (left-right determination factor 1)
- CDX1 (caudal type homeobox 1)
- CFC1 (cryptic, EGF-CFC family member 1)
- BHLHE40 (basic helix-loop-helix family member e40)
- HOXC9 (homeobox C9)
- HOXC5 (homeobox C5)
- CFC1B (cryptic, EGF-CFC family member 1B)
